Relations of Homo sapiens NCCRP1 in curated interaction databases, through Pathway Commons

NCCRP1 interacts with AGPAT1 (BioGRID) [PMID 33961781]; ALDH3A1 (BioGRID) [PMID 33961781]; AMTN (BioGRID) [PMID 33961781]; APTX (BioGRID) [PMID 33961781]; ATP6AP2 (BioGRID) [PMID 33961781]; BPHL (BioGRID) [PMID 33961781]; C18orf21 (BioGRID) [PMID 33961781]; C1orf35 (BioGRID) [PMID 33961781]; CABS1 (BioGRID) [PMID 33961781]; CCDC51 (IntAct/BioGRID) [PMID 26186194, 28514442, 33961781]; CCNC (BioGRID) [PMID 33961781]; CCNF (BioGRID) [PMID 36114006]; CCR1 (BioGRID) [PMID 33961781]; CD274 (BioGRID) [PMID 32941674]; CDK15 (IntAct/BioGRID) [PMID 28514442, 33961781]; CFAP298 (IntAct/BioGRID) [PMID 26186194, 28514442, 33961781]; CFTR (IntAct) [PMID 35156780]; COQ5 (BioGRID) [PMID 33961781]; CYLD (BioGRID) [PMID 27591049]; DDI1 (IntAct/BioGRID) [PMID 32296183]; DDX24 (BioGRID) [PMID 35864588]; DDX39B (BioGRID) [PMID 32989256]; DPPA4 (IntAct/BioGRID) [PMID 28514442]; DUSP21 (IntAct/BioGRID) [PMID 28514442]; E2F6 (BioGRID) [PMID 33961781].
NCCRP1 interacts with ELAVL1 (BioGRID) [PMID 19322201]; ERCC3 (BioGRID) [PMID 33961781]; ESR1 (IntAct/BioGRID) [PMID 21182205]; ESR2 (BioGRID) [PMID 29509190]; FAM153B (BioGRID) [PMID 33961781]; FANCD2 (BioGRID) [PMID 31180492]; FANCG (BioGRID) [PMID 33961781]; FBXW7 (BioGRID) [PMID 36159747]; FCF1 (IntAct/BioGRID) [PMID 28514442, 33961781]; FES (IntAct/BioGRID) [PMID 32707033]; FHIP2A (IntAct) [PMID 34882091]; FNDC5 (BioGRID) [PMID 33961781]; FTH1 (IntAct/BioGRID) [PMID 28514442]; GABPA (BioGRID) [PMID 33961781]; GOT1 (BioGRID) [PMID 33961781]; GPR18 (IntAct/BioGRID) [PMID 26186194, 28514442]; HCN1 (BioGRID) [PMID 33961781]; HERC2 (BioGRID) [PMID 25476789]; HNRNPA1 (BioGRID) [PMID 25324306]; HSPA8 (BioGRID) [PMID 32687490]; LRRK2 (IntAct) [PMID 31046837]; MAP3K7 (IntAct/BioGRID) [PMID 32707033]; MAPK1 (IntAct/BioGRID) [PMID 32707033]; MBNL1 (BioGRID) [PMID 33961781]; MCM2 (BioGRID) [PMID 25963833].
NCCRP1 interacts with MCPH1 (BioGRID) [PMID 29150431]; MRM1 (BioGRID) [PMID 33961781]; MRPL38 (IntAct/BioGRID) [PMID 28514442]; MYC (BioGRID) [PMID 29467282]; NRAS (IntAct/BioGRID) [PMID 30194290]; NT5C1A (BioGRID) [PMID 33961781]; NUDT3 (BioGRID) [PMID 33961781]; P2RX6 (BioGRID) [PMID 33961781]; PDE4DIP (IntAct/BioGRID) [PMID 28514442]; PHF11 (BioGRID) [PMID 33961781]; PI4KA (IntAct/BioGRID) [PMID 28514442]; PI4KAP1 (BioGRID) [PMID 33961781]; PIGT (BioGRID) [PMID 33961781]; PIM1 (IntAct/BioGRID) [PMID 32707033]; PINK1 (BioGRID) [PMID 33961781]; PKN2 (IntAct/BioGRID) [PMID 32707033]; PLEKHB2 (BioGRID) [PMID 26186194]; POLR2L (BioGRID) [PMID 33961781]; POT1 (BioGRID) [PMID 33961781]; PPP2R2B (BioGRID) [PMID 33961781]; PRKAB2 (BioGRID) [PMID 31900314]; PRNP (BioGRID) [PMID 36543142]; PTDSS1 (BioGRID) [PMID 33961781]; RANBP9 (BioGRID) [PMID 34383978]; RBX1 (BioGRID) [PMID 33504946].
NCCRP1 interacts with RNF38 (BioGRID) [PMID 35568845]; RPS19BP1 (BioGRID) [PMID 33961781]; RRM2 (BioGRID) [PMID 33961781]; RTCA (BioGRID) [PMID 33961781]; SARAF (BioGRID) [PMID 33961781]; SH2D3A (BioGRID) [PMID 33961781]; SLC25A6 (BioGRID) [PMID 33961781]; SLC35F2 (BioGRID) [PMID 33961781]; SOX2 (BioGRID) [PMID 34732716]; SSUH2 (BioGRID) [PMID 33961781]; ST6GALNAC6 (BioGRID) [PMID 33961781]; ST7 (BioGRID) [PMID 33961781]; STK16 (IntAct/BioGRID) [PMID 28514442]; STK4 (IntAct) [PMID 23386615]; STX17 (BioGRID) [PMID 33961781]; TBC1D22B (IntAct/BioGRID) [PMID 28514442]; TEFM (BioGRID) [PMID 33961781]; TIFAB (IntAct) [PMID 32101751]; TNIP1 (BioGRID) [PMID 36898370]; UCP2 (IntAct/BioGRID) [PMID 28514442]; UPK1A (BioGRID) [PMID 33961781]; WTAP (IntAct/BioGRID) [PMID 29507755]; YAF2 (BioGRID) [PMID 33961781]; ZC3HC1 (BioGRID) [PMID 33961781]; ZDHHC19 (BioGRID) [PMID 33961781].
NCCRP1 interacts with ZDHHC6 (BioGRID) [PMID 33961781]; ZIC1 (IntAct/BioGRID) [PMID 28514442, 33961781]; ZRANB1 (BioGRID) [PMID 35944360]; ZSCAN12 (IntAct/BioGRID) [PMID 28514442].